Organism: Danio rerio
Source: Alliance of Genome Resources disease annotations
Evidence codes: IEA electronic annotation

Associated genes (1):
- sost (sclerostin): implicated via orthology, IEA based on SOST (Hsa), Sost (Mmu)

Disease: SOST-related sclerosing bone dysplasia
A hyperostosis that has material basis in a mutation in the SOST gene which results in overgrowth of endosteal bone producing dense and wide bones throughout the body especially located in skull.
Identifier: DOID:0080036
Synonyms: endosteal hyperostosis, autosomal recessive; hyperostosis corticalis generalisata; hyperphosphatasemia tarda; van Buchem disease; VBCH
Parent terms: is a autosomal recessive disease; is a hyperostosis
Child terms with annotated genes: sclerosteosis 1 (1)
